# Innate lymphoid cell 1, Uterus

Organism: Mus musculus
Source: CellMarker 2.0
Tissue: Uterus
Condition: normal

Marker genes (1):
- Itgae (integrin alpha E, epithelial-associated): reported as CD103; review (PMID 33272899)

Cell Ontology: CL:0001077
Papers: Multidimensional molecular controls defining NK/ILC6 identity in cancers. Seminars in immunology 2020 (PMID 33272899)
